Organism: Homo sapiens
Source: Harmonizome dataset JASPAR Predicted Human Transcription Factor Targets 2025
Set type: transcription factor
Association: target gene-transcription factor associations predicted using known transcription factor binding site motifs
Measurement: association by computational motif search

Genes (2500):
H4C15, CADPS, FZR1, DNPH1, KRTAP2-3, SND1, H3C7, PTRH2, GPATCH4, VAC14, ZNF138, CCM2, PUS7L, OR11A1, KRTAP5-7, IFITM2, MARCHF2, PINX1, CORT, SMIM47, ZNF263, SHLD2, GABPB2, TFPI, SLC23A1,
IGF2R, ILF3, SLC39A13-AS1, SRRM5, AGAP6, B9D1, TUBB, COL26A1, CRK, TEX10, BBLN, RAD51, SLC25A31, METTL15, ATP6V0B, EIF5AL1, LHFPL2, TSR3, GNPTG, GET4, GIMAP5, SLTM, LPP, GEMIN8, SUMO2,
TMSB15C, OR2H1, PSMD2, LGALS7B, PLBD2, CREB3L4, MS4A5, UFC1, TLNRD1, PGBD4, SNRPA, TCEAL6, RNF7, CIART, KHNYN, PIF1, MIEN1, CHAMP1, GOLPH3, SENP8, H2AC11, CLTRN, KCNMB3, IL10RB, COLEC11,
SMIM29, NAPSA, RAB3GAP1, RNASEH2B, CYP4B1, PPFIA1, PKN1, CDKN2D, IGFL1, GNB2, GARRE1, COMMD5, TIMM8A, IFT122, CDC42SE1, TESMIN, PRKD2, CXCR1, DUOX1, RGPD1, RPL14, IL2RG, BPIFB1, GML, HIC1,
USP3, NBPF1, GLMN, NAGK, RRAGB, CYGB, PCNX4, ADAT3, ZNF789, UTP14A, PSMB7, KLF18, N4BP3, STEEP1, ZNF33B, XCL2, XKR9, LACTB2, SNRPC, FAM174C, ITGA7, MYBL1, GYG2, CETN1, PSEN1,
IL3RA, HMGXB3, ZNF324, GNG4, KIF3B, SUGCT, CLEC4C, BLOC1S1, MICU2, TIMM10B, ARFIP2, CD22, TMEM102, RTKN2, H2AB2, HSD3B1, NSUN7, KIF15, PMM2, ADGRE5, SLMAP, NR1I3, SNRNP70, HMBS, GPSM1,
SLC35G3, SNRPD2, BAX, WDR70, CCDC200, MTMR9, ZAN, MRPL33, NRBP1, SNX29, UPK1B, DDTL, MRPS34, GDNF, ANGPTL4, BPNT1, TSPAN1, LTBP4, LONP1, SLC25A41, HMGN1, CYP4A11, SLC45A1, BCL2L13, KIF18A,
CLCN7, SCYGR1, PCYT2, ANKRD42, CARNS1, H2AC19, CXCL2, TMED6, CBFA2T2, RBM18, NOM1, TXN2, SPMIP10, SPACA4, UBA52, BRDT, TTLL4, NAALADL2, SCNN1G, GNG14, ZAR1L, PXDNL, TRIM58, CCDC9, RPS6KB2,
SDF2, APOBR, RNF10, MAGEA12, CSAG1, ZNF534, SLC51B, SULT4A1, RPL3L, POLK, FAM3B, MT1M, TMC1, MT1A, COX8A, SLC61A1, TRIM69, MAP1LC3C, MX1, ZNF713, HOOK1, LAMTOR5, ECSIT, CASC3, TTLL1,
HERC1, HAUS1, ATP5F1A, SBDS, ITPRIPL1, PYROXD1, GET3, SRGAP2, IQCK, NFRKB, NOSTRIN, RAB40C, GRPEL2, CDC42, PXMP2, WDR13, NSMCE2, WASHC5, AZU1, RGS5, IL36R, GMNN, NMRK2, GTPBP6, DDX18,
VEZT, FGD6, RHOT2, KLHL18, TRIO, LETM1, PI16, VPS35, GOLIM4, DUSP3, ZNF814, RPL7A, MED22, FGF17, ACOD1, CATSPERG, RIPK2, IST1, SPATA46, LHPP, MIS12, PDHX, ERC2, RPP14, HTD2,
COQ5, TAF11L11, UGT3A2, IGHMBP2, MRPL21, GOLGA6L10, SEC24C, STOX1, RRN3, CD164, KDM4C, WNT5A, LOXL4, KLHDC9, PMVK, ZNF561, NBPF15, NBPF10, GYPE, EXOC3L1, YBX1, HERC3, CCDC80, ALOX15B, RANBP1,
SEC22B, SDHAF4, LDLRAD4, HS3ST1, TUBB6, UBTD1, TANC1, RAD54L, RTF2, PIP4K2C, MKKS, ZNF276, DIDO1, PIGU, RPF2, PLAU, LRRN4, RPL27, NOP58, SGK3, RBM20, SLC60A1, INTS13, ZC3HC1, ANKRD12,
ZDHHC4, GOLGA6L9, NDUFA7, DOCK1, DNAAF11, GALP, AAR2, IL9R, CYTH4, TMPRSS3, CHEK2, MRPL37, HOXB4, UMAD1, MDFIC, KDELR2, SEPTIN10, NUP35, ATG101, ANKRD44, PORCN, SAA2, KIRREL2, GALNS, FADD,
ZMAT5, TIPE2, TNFAIP8L2-SCNM1, VSX1, KIAA0040, RALGAPB, ZNF665, SEC23A, MAP1LC3A, TAS2R19, TMEM31, ZBTB49, USP48, GALT, CENPVL1, ITIH1, CPXM2, REG4, FAM24B, RRP15, RNASE8, KRTAP2-2, CRCP, TRMT44, SLC7A4,
NEU4, LGALS12, ATG4C, HLA-DRB5, RAET1G, UNC13D, MEPCE, ZSCAN18, SGTA, CMTM8, ZNF395, LAMC1, DEGS1, GHITM, SLC16A11, BNIP1, CD99, PTX3, TUBA3C, CLHC1, IRGC, CSGALNACT1, SAR1A, CFAP73, COG4,
GEMIN5, MOGAT3, GLI3, CHORDC1, ACADSB, IKZF5, TSPO2, CEACAM5, ASMT, ZNF813, UTRN, TPSB2, CFAP300, VPS50, MRPS24, ZNF723, RFK, ARL5A, ASAP1, CCR1, TRIM5, OR56A3, MRPL30, ACD, FAM3C,
GC, PSMB2, ACACB, CCR3, HDHD3, ETV3L, PLXNA1, SOAT1, SLC7A8, KRTAP9-6, MARCHF8, CDKL3, SCAMP4, CBX6, MCCC2, POTEF, ZNF786, SLC25A32, SLC75A1, ENDOG, NUP50, EMC4, GCFC2, LRRC31, SHCBP1,
USP21, VBP1, DHX34, ATP6V1E1, DVL2, SH2D1A, APLP2, TOPBP1, RPL7L1, CSTB, CEP97, ZNF792, SELENOF, ODAD3, AGO1, AGO3, TRPV1, ZNF367, INHA, CUEDC2, SNRNP35, TTPAL, OOSP4B, RIPPLY3, SLC8B1,
MMAB, OLIG2, RPL22, TRIP4, PCLAF, ENTHD1, RNF8, FUT2, SNX15, SEC61A1, OLIG1, PIGG, ZNF721, RPH3AL, OTUB2, HASPIN, LARP7, ZGRF1, ARHGAP12, CLEC18A, ZNF195, CIP2A, RUNX1, OR51B2, SPIRE2,
NACAD, ZNF121, ATP5MK, NDUFS7, COMMD9, SLC26A11, CLDN4, CCNA1, RAB21, SIDT2, NPIPB2, ZNF583, RPL19, GMDS, PTGES2, IFI35, DMXL2, LAMP1, ATP5F1D, SLC25A14, EIF4A2, CABYR, PDE4C, DHTKD1, GALNT14,
ATG5, SEC16B, TDG, UQCC6, TNFRSF10D, HNRNPCL4, RAD9A, ATP5IF1, H2AB1, DFFA, FBXO15, ZNF707, MDH2, RFC3, PSME3, FPGS, CSNK1E, SACK1G, USP28, DDX56, UBE2Z, PICALM, ZG16, PRAMEF26, PSENEN,
TBC1D15, TANK, UFM1, ACAP3, TOR1B, SENP6, BEX3, GALNT15, PNKD, RPL18A, PCDHB16, SLC3A1, TBL1XR1, PM20D1, GREM2, ANXA8L1, SLX4IP, YPEL5, ZNF844, LIME1, FAM90A11, ENDOV, BRCA2, RRAGD, CALD1,
SYT12, MMACHC, FMC1-LUC7L2, CCDC22, NPRL2, CYB561D2, PPM1J, NANP, SNF8, TUBA4A, DPP9, CPNE1, MRRF, ATM, VPS26A, CHMP6, SLC48A1, LRIG3, RAMP2, OCM2, B3GNT3, METTL6, ZNF556, CLSTN1, GABARAPL1,
TNRC6A, MB, MDFI, NCMAP, RAD23A, OSGEP, ATP6V0E1, AP1B1, RHPN1, CNTRL, BPTF, TMLHE, MCRIP1, SPINK9, NME6, TRAPPC6A, CD2BP2, TAS2R4, MCOLN1, LOX, DIS3L2, DHRS7B, REXO2, OR10G9, KAT5,
CPA4, RPS15, SCRIB, WEE1, LIN28B, RMI2, CCDC174, ZNF821, RFC2, UROS, BCCIP, C1QBP, ATAT1, ZNF737, FBF1, ARMCX5-GPRASP2, PSMC3IP, ANKRD36, COMMD3-BMI1, S100A11, RDH14, TBK1, DHDDS, ATP5ME, ATP6V1H,
LSM12, PRMT1, BRK1, MIURF, AP5M1, IRAK4, CCDC154, SYPL2, GARIN1A, IMPDH2, ZNF493, SHLD1, HEXA, NBPF4, TGFB2, NPIPB3, NPIPB4, RSPRY1, PSME3IP1, ZMYND12, PPCS, PDE11A, ARRDC5, ITPA, SEPSECS,
INO80, COX7B2, DHX9, UPF2, NPM1, PPIL3, LEFTY1, RSL24D1, LY6G6F, MCTS1, NECAP2, SKIDA1, STYXL1, NXT2, HTR5A, LARS1, ADCYAP1, MPP2, PCBP4, XKR8, PLPP6, HOXB5, FXYD1, TMEM232, CELF5,
TMEM207, DMTF1, RETN, ECHDC3, HNRNPH2, KIF7, CCDC117, CAMLG, EGLN2, DENND1A, PACRGL, LMAN1L, ZNF716, VMP1, SLC26A6, SULF2, ARAP1, RNF138, SYTL3, ARFGAP3, LNP1, TOMM70, GMPPB, LRRC37A2, MCMBP,
SEC23IP, SHISA2, MRPL48, B3GALT6, PSPC1, OSMR, CLSTN3, CXCL3, CDH17, SNX5, CSP2, SIN3B, GPATCH2L, NDUFAF3, AEN, ZNF729, MED18, OGFOD2, UBE2D4, URGCP, TBL3, CCL18, NPS, ARL4A, TEKT2,
DAPK1, SLC7A6OS, PRMT7, PSMG3, GOLGA6C, LPIN1, UBE2V2, LY6E, RO60, SULT1A4, GTF3C1, PER1, P2RY14, DLL1, CCL17, DCHS2, RPS21, XPA, GATD3, HBE1, OR51B5, HBG2, OAF, PCDHB1, AVEN,
SCGB1D4, OPN1MW3, STC2, RNF11, RPAP1, LRRC71, ONECUT2, COMMD7, MRPS14, NUP62CL, DNAAF6, CDH19, TRMT10A, IL17RA, PRPF8, ITGA2B, EEF2K, FAM9C, VPS13B, TTC24, BCR, SF3B1, RHOD, FANCD2OS, CEACAM6,
FERMT3, SIRT1, REXO1, MAP3K19, PRAMEF2, GTF3C4, PRP4K, CRISPLD2, RERE, MAPK7, TMEM116, LAMTOR4, FAM240B, FAM228B, PCDHA6, GSTO2, CCL24, NBPF20, GABARAPL2, NPAP1, ST18, KPTN, DARS1, TMED9, ZNF347,
FBXO32, PDZD8, HAT1, TRIM15, ATP2B4, TMEM63C, CDK5RAP3, DAB2, KCTD14, ZNF57, OR13C8, VKORC1L1, GRAMD2A, BAG3, TXLNA, TSLIG3C, EMC3, UBR3, CARD16, DNAH14, EGFL7, DYTN, TELO2, METTL13, VPS11,
CNPY3, SDR9C7, ZNF416, GABRR1, CYP2D7, LDLR, TSSK3, OR4D11, ALG1L2, SPRR2A, DEPDC1, CPNE6, DDOST, SPTLC1, CORO7-PAM16, PEDS1, FAAP20, TTC31, NFKBIZ, KLHL14, DUSP8, CHI3L2, PIK3R4, DEPDC7, NUP107,
COG3, GIPC3, SCFD2, MAGEA6, FBXL18, MIF4GD, CHCHD2, TMEM167B, RPS2, PSMB1, OR6J1, RAB3GAP2, GOLGA6L2, AURKAIP1, GFAP, MTFP1, RPUSD4, SIRAL1, MAT2B, PNKP, CFHR2, PLEKHH2, SYCP1, MBD3L5, KIAA1143,
NEK1, FASTKD4, PHKA1, CLEC3A, MYBBP1A, DEDD, PNN, DCAF4L2, MRPL40, ZER1, CFH, TCN2, PES1, OR5A1, NUDCD2, PRAG1, CBX8, IFT54, TCTN3, NDUFB6, TRIM41, NUGGC, KIF9, DEFB119, CLDN18,
KDSR, ZNF695, WDFY1, EDDM3A, CHAD, RIC8B, CXCL10, HUS1, HLX, CELA2A, ARHGDIA, SLC24A5, REP15, FBXO6, OSR2, MTPN, TRIM2, APOM, UMOD, SHBG, OR52E5, CRYAB, VWCE, USP1, QPCTL,
PAK1IP1, LMNB1, SRPK2, PDHA2, VSTM2A, CRPPA, FARP1, GMEB1, PSD4, LRPAP1, TCF24, CELA3A, TMEM117, OLFML2A, KRTAP5-11, MCHR2, L3MBTL1, IL32, SCN8A, CALB1, TOMM5, CENPC, SLC38A10, FAM156A, PGM1,
PEPD, CD4, ITGB4, DHX30, COA7, UBQLNL, SERPINB11, DNAJC5, AP3S1, MPL, SLITRK3, WNT2B, PLCB4, MYL5, SELENOP, APRT, UBA6, AK4, LMX1A, GIMAP1, GIMAP1-GIMAP5, ENPP6, BRIP1, ZNF593, AP4S1,
RBM17, LRRC43, COX6B1, LGI3, ZNF473, CUL5, TLN1, ZC3H11C, ABITRAM, MTCL3, PET100, CCDC160, SEPTIN7, HCAR3, MRPL54, TRMU, H2BC12, CLDND2, FAM47E-STBD1, RGL4, DENND4A, SMOX, ANK2, IKBKB, NEK4,
POLD1, ABI2, ADAP1, F7, TSPAN10, MAP2K1, TIPIN, MZB1, OR1C1, CIMIP2A, TBX22, DHX36, ETV3, SIPA1L3, PDCD2, LYAR, GPRIN1, APOBEC1, NUDT9, ECM2, USP7, FRRS1, HHAT, PRMT6, TIMM10,
ZNF483, ZPLD1, KLHL5, AK7, SLC27A2, VARS1, TAS2R7, SYPL1, FBXO40, EMC7, SBNO1, ORC6, SPEF2, PRSS53, CFAP92, ANKH, RRH, SRARP, ASPNAT, DRG2, FAM149B1, NDST3, STK4, GUF1, YIPF7,
OTC, RPGR, IPPK, PAPLN, TP53RK, DOK3, NR1D2, TRIM44, CD2AP, PDAP1, ATL2, ACSBG2, GOSR1, PFAS, OR1I1, UQCR10, GTF2I, ACLY, ODAD4, SNW1, CTAGE15, PRDX2, ZNF268, P2RX1, NPM3,
OR8D4, UST, SH2B3, TAS1R1, NTMT2, PRELID3A, PRKDC, MCM4, SNX25, SNAI2, SGMS1, H2BC4, BCL11B, ITSN1, SERPINA3, FIBCD1, DEFB4A, DSCC1, APBB2, LNC-LBCS, LGALS4, AREG, APBB3, SLC35A4, AK8,
SLC35A3, KLHL3, FUBP3, SOWAHC, BRAF, SLC4A1AP, ACTR3B, FOXI3, DDR1, PLK2, SLC26A2, PDS5B, CTBP2, ANKFY1, BORA, MZT1, DRAXIN, MCIDAS, NABP1, GFI1, MUC20, FGFR1OP2, FGF22, RNASE3, POC1B-GALNT4,
MAFF, PRKCZ, SERPINC1, RNF207, FKBP2, TLE6, KLK8, OR5AU1, EMD, SLC38A5, EIF3I, SNX31, KCNN2, SIGIRR, MAN2C1, CNTLN, IRF2, CD300LF, ETV4, DNAJC13, PPHLN1, YAF2, LOC124905743, GZF1, NUFIP1,
GPALPP1, CCDC112, POPDC3, OR1N2, SLC25A21, NPIPB9, WWOX, PRR33, NDEL1, CATSPER3, TBC1D19, RDH12, MORN3, TMEM235, ADGRL3, PLPP2, KRT40, RPS28, AGBL3, SF3B4, HOXC11, MRPL13, ACSM1, XPNPEP1, TTLL10,
DDA1, TP53INP1, TBC1D3I, PIAS4, YJU2, ZNF738, ISG20, TEX13D, CCDC70, THAP8, WDR62, CDK5RAP1, ABCC10, ZNF91, IKBKG, TPM4, SOX13, CCR8, GJB5, AADACL4, CA5A, RALA, CCNT1, SLC35B3, ADAM21,
COX16, SYNJ2BP, SYNJ2BP-COX16, IDO1, IFNL1, LELP1, CT83, TMEM129, LMOD3, ILKAP, TEPSIN, ZNF669, UTP11, DUSP21, LMO3, FAM216B, TMEM225, GNS, TBC1D30, KRTAP7-1, APOA2, YIPF6, TMEM179, ZNF132, SLC38A3,
ZMAT1, CECR2, SGSM3, E2F6, GPRC6A, SLPI, EEF1A2, PPP6R1, DDN, DRC2, QARS1, DACH2, SDAD1, LAX1, RAB3IL1, FAM43B, GFRAL, ZNF490, SNRPG, MAX, CELA3B, RAB43, CARNMT1, EMX1, RHBDD1,
FDX2, VPS72, GAS6, NBR1, BRCA1, NPAT, DEFB104A, ANAPC15, SOX10, TENM4, LHB, HELT, ACKR5, ZNF654, MED29, PAF1, ATRX, ARMC8, DYNLT3, SPAST, OR9A4, ECPAS, SPRR2F, FAM168B, TAGLN2,
CDX1, FCHO2, HEATR9, MAP1S, NOP14, COQ10B, POP7, GRIA2, RPS3A, NME4, POT1, FRMD1, DYNC1LI1, GJB7, CCNI, AANAT, C1QTNF5, CCDC88A, ZC2HC1A, PLCH2, MSANTD3-TMEFF1, NHSL1, TBCCD1, RHOA, ZNF510,
LURAP1, RAB11A, GTSF1, CATIP, UBL3, CCL20, STIL, EMSY, MPST, PLEKHG3, ARRDC2, CHTF18, ZNF595, RHBDL2, IFNG, GPAA1, GALNT8, DCX, CATSPER2, GRPR, DDC, ULBP2, GLYR1, SAP18, ECH1,
MPZ, CDC42EP2, S100A10, USP27X, RHOT1, TBPL1, KLHDC2, EFCAB14, DEFB1, AMMECR1, GNG5B, NARS2, SNRPE, GTF2A2, MADCAM1, NOC3L, GSPT2, SPATA45, ADRB3, FUT5, CPLX2, TMSB4Y, CHURC1-FNTB, SNAPC4, RGSL1,
DEFB114, RGS12, CCDC167, SYT17, RBM48, RBKS, ZSCAN10, SELENOO, TMA16, TRAPPC8, SYCP3, FTSJ1, TIGD2, FAM13A, CRNN, CSTPP1, POLD3, GALNT18, SRBD1, SSRP1, DIO2, NGLY1, RALY, ATP6V0D2, MTDH,
HSPA9, IVNS1ABP, PDCD1LG2, GTF2IRD2B, RNASE6, KRTAP22-1, KCNF1, PLXDC1, NUDT2, DXO, RBP3, TIGIT, FZD6, ZNF761, KRTAP19-2, UBL4A, FOXC1, TPTEP2-CSNK1E, TPK1, BPIFB2, PCDHA10, UBE2H, PTPRC, DIS3, TMPRSS4,
CTSF, NQO1, PRSS21, GCC1, PRELID1, RAB24, FAM43A, HSBP1, RNF6, RABGEF1, RDX, ATPAF1, FOXN3, MTG1, ATP4B, PPP2R2D, TFAP2E, MICA, EIF4G3, TCAIM, TAOK2, UGT1A8, ALPK3, PPP2R2C, ZFP41,
NEBL, MTUS2, OR1A1, SPDYE16, MOB4, RNPEPL1, ODF2, DAPK2, GID8, ZFP42, GIGYF2, CARS1, CACHD1, ZBTB7B, CYB5D1, TCHP, LACRT, BRS3, MC3R, EP300, DLG1, SLC68A1, GPATCH1, BRIX1, GOLGA8G,
FFAR3, CFI, ADM, EXD1, FAM229A, OR2J2, BMP8A, SPMIP4, BMS1, GPR135, NDUFB8, EME2, ECT2, HIF1AN, RPAP2, CA5B, SEC14L3, ARHGEF11, NQO2, CISD1, MOSPD1, LRRC55, ELOF1, UNG, NFKB2,
DDX27, CCL28, TUBA8, CSF2RB, CFAP119, INTS6, SMIM17, MBD4, NUDT17, OR7A17, GALR1, PLSCR4, BLMH, FA2H, CLCA1, RPS12, SF3B2, EIF3D, CLCF1, FAM117A, ETV1, POLE, CNOT6, PER2, KAT7,
ZNF492, MKRN2OS, CYP4A22, ATIC, RPL39L, TCF3, DDX4, ZBTB34, NEK3, WBP4, SRRM2, HNF4G, ANAPC13, ASCL5, GCA, TRIM51G, CCDC92B, MMP24OS, IFIH1, ACAD10, C6orf89, LDHAL6B, UBE2B, ALDH1L2, HSPBAP1,
TRA2B, OR10G3, LY96, AGTRAP, CC2D2B, HOMER2, RAMAC, PHF20, NEURL2, IFT38, SGF29, OSGEPL1, SMCHD1, FAM234A, KLHL42, VPS18, SENP7, SLC35B2, FAM170B, ENO1, TVP23C-CDRT4, TMEM131, CCDC152, POLR2J3, KRTAP15-1,
SYNGR2, LIMS1, SERPINF1, ARHGEF15, DOT1L, TMEM236, ADCY10, CHMP4B, PBX1, PRAMEF20, NELFCD, ACAP1, LENG1, DAG1, MDM4, PNRC2, RND3, HLCS, KRTAP9-3, UBE4B, OR8S1, PSG8, BLCAP, MANBAL, RNFT2,
GLOD5, TFIP11, ACBD5, SC5D, SCN11A, WDR48, ESRRB, GRN, IRF9, ZNF346, UIMC1, TRIM6-TRIM34, PRMT3, TPST1, USP37, CNOT9, PCDHB15, APH1B, CSF3, AIFM1, KGD4, MRPS25, PLOD1, ZNF667, SCRG1,
CCDC42, CDCA5, ZFPL1, NUP85, PQBP1, ZCCHC9, BORCS6, LATS2, ETFBKMT, PRAMEF33, PRR20G, CUTA, SECTM1, NHS, KCTD15, MTR, CLUH, CACUL1, SH2D3C, KIF1B, THBS2, VASN, TTC33, MRPL45, FAM90A23,
FAM90A7, FAM90A12, FAM90A24, FAM90A22, ANKRD37, RRP9, PARP3, SGO1, SEPHS1, PRAMEF5, SPNS1, CLN6, CRB3, STT3B, MAGIX, MAP3K13, HLA-DQA1, CNOT8, TLCD3A, MAGOHB, ST3GAL6, SLC25A44, BCLAF3, CD80, MPZL3,
UTP6, AMZ2, MLH3, GTPBP4, TNR, GPR3, GPBAR1, PPARGC1B, MYOZ2, IDH3B, MORN1, ELSPBP1, ANKHD1-EIF4EBP3, ANKHD1, UBIAD1, NEMP1, AK1, AKAP12, TFB1M, ENTPD2, NOP53, MVK, BCAS3, SATB1, ARFGEF2,
NANOG, BPIFA2, SCML2, APMAP, CPA2, UGT1A6, ANAPC7, ZBED11, CLEC18C, MRPS35, DGAT2, SYDE1, PLP2, ARIH2, ABHD17A, CHAF1A, GON4L, EIF5, PHF20L1, MTFR2, SMTNL1, ELMOD1, CHIC1, SEBOX, CLTB,
CD70, TRMO, SCO2, SACM1L, TMC7, OR1L3, ANPEP, GHRHR, PRDX5, PILRA, AMDHD2, FABP2, SETD4, CHD8, POU4F1, TRMT9B, PP2D1, TRPV2, ZNF778, DEFB136, PRR14, KCTD2, EDNRA, UNC45B, ZC3H7B,
BRSK2, OR9Q2, UQCRQ, GDF9, OR6F1, OARD1, NDUFA12, HS2ST1, GPR160, MUC3B, OLAH, RPS11, KLRK1, HELZ2, RIPOR1, EIF4G1, CYP4F11, PALM3, WDR73, MYF5, FAM161B, ZNF830, FAM161A, CAMK1D, BPY2C,
CCDC82, JRKL, SH3GL2, DEPTOR, BCL2, PHC3, PADI4, LPIN2, RAB11FIP1, PLCD1, KCNH6, BMP8B, CTSL, CHMP5, OR2J3, USP47, RAB11FIP5, MAGEA2B, CRYBA1, CDK5R1, IPCEF1, TMEM14C, FKBP11, CCDC126, LGALS3BP,
UPP1, TLCD1, SARS1, TTF1, COPS4, SNIP1, CELF2, HJV, GPC5, EIF3H, BZW2, CCDC125, RRAGC, CNN2, LDHC, DDX10, RBM44, MRAS, PKN2, UVSSA, GADD45B, INO80B, TMEM259, ZC2HC1C, RNF125,
PLEKHG4, MAGEA9, DZIP3, UBR4, PSMA4, TAMM41, TMPRSS6, ZFTRAF1, FASTKD1, SNAP47, TMEM260, PLCG2, RPL12, LRSAM1, PWP1, TRIM50, TRIM74, FKBP6, OTUD6A, FMN2, BORCS7, MAGEB10, THEMIS2, CST7, KRTAP26-1,
EDDM3B, RPH3A, MLLT1, ARMH2, MAIP1, AKAP14, SLC25A48, OR1S1, MGAM2, CIMAP3, ARHGEF39, BSND, FBXO31, RAB25, TNRC6C, ATP5MC1, RXFP1, MBNL1, GLYCTK, DNASE2, RCBTB2, PXDN, RDH13, IRS1, DUSP28,
FAM180B, GM2A, DIO3, CCDC182, NLRC3, LYG2, CATSPERD, GRWD1, NIF3L1, RNF135, GTF2IRD1, PPP1R27, COQ6, IZUMO4, MOB3A, SCYGR8, NKX2-6, ABL1, BCAS2, SLC19A1, CUTC, MYH15, CNTN5, GNA11, PRAMEF9,
RALB, AP5S1, GOLGA3, TPCN1, SYCP2L, OR10H3, MSL3B, DRC10, TESK2, ZNF771, ALKBH7, TSPAN16, RGS3, PNMA5, MAPRE1, RAP1B, SELENOK, MDC1, TCIM, ZNF146, PLEKHG5, ATG3, APLP1, CCNB1IP1, MMRN1,
WDR12, NBEAL1, MRI1, ZNF66, MISP3, EMID1, RNASEK, CASP4, TEX12, FAM185A, SPATA4, MAFG, DHODH, LTA, C1QB, BTBD2, WSCD2, CAPZA1, FAM236C, PCDHGA5, CLTC, ATP6V1B2, DEF6, TEP1, KATNIP,
SMNDC1, BRF1, UBASH3A, CERCAM, B3GALT5, SLC17A4, ITFG2, ACP5, ENO4, DNAJB9, THAP5, PNPLA8, RFESD, KRTAP6-2, OSBPL6, FMR1, TSPAN19, LRRIQ1, NYAP1, PRDM9, CIRBP, NCKAP1L, PTGS2, HORMAD2, GOLGA6L7,
MORC1, PRSS38, CAPN3, DIPK2B, UCHL1, MAP3K8, KPNA5, KXD1, TARM1, IFT46, SH2D1B, SIRAL2, LCT, BOD1, TC2N, PRKAA2, PLPP3, SLC5A11, TPGS1, UTP25, ANKS3, DNAAF8, KPNA6, AP5Z1, SLC29A3,
IL17RE, TAS2R42, IL17F, TCL1B, DCUN1D5, UBAP2, RING1, ADCK1, FUT4, PIWIL4, TTC38, RGN, TMEM205, SPATA31E1, PRR23D2, TERB1, ZNF154, NACA, OXTR, ELP4, IMMP1L, ZNF765, PCDH7, PDXK, NXNL1,
OCLN, IL17RD, NRL, NDUFB2, PNPT1, NLRP7, IQCN, EXOC1, HLA-B, RPL41, SLC52A3, KRTAP13-2, ATP6V1F, TRIM8, LIG4, VPREB1, NKAIN1, UTP3, SMCR8, BICRA, GAR1, SCYGR7, ZNF410, AKAP8L, SOS2,
CPSF6, ALDH1A1, TDRKH, KDM4A, SNX14, TMEM254, VASH2, SMDT1, DDX19B, AARS1, WDR90, LUZP1, DCTN2, HLA-DRB1, ELK4, VN1R5, SPTLC3, DYNLRB2, SOCS2, TM9SF2, TSPAN15, CIB2, IDH3A, TBC1D16, KLC4,
PTGR2, FAM114A2, VPS37B, MFAP3, ZNF675, GPR101, CLCN6, MTHFR, WRAP53, ATAD1, NPRL3, PUS3, ZFYVE16, USP43, SCIMP, TYMS, RIPPLY2, BRWD1, GNPAT, FSAF1, TULP3, SERPING1, COASY, UQCR11, CEP85,
TOP6BL, UBE2N, EPSTI1, RYR1, LY6G6F-LY6G6D, CYB5B, CCDC73, SUDS3, ZC3H4, MED27, DRC1, CDK20, KLHDC4, SMIM24, SPACA7, TGFB1I1, NPAS3, KIF2A, AMDHD1, NOLC1, TMUB2, KLC3, BNIPL, TMEM126A, MEGF8,
APEX1, H1-8, PHOSPHO2, KLHL23, CFAP210, GP1BA, TACC2, ZNF227, SIN3A, SALL3, RAB31, DHX8, PTPRM, RPL37, LGR4, UQCC2, S100PBP, ZNF418, TYRP1, LNX1, VSIG2, S100A5, ZNF501, RAB11FIP3, MAPKAPK2,
HSPA14, CDNF, MSANTD7, ABRACL, TGOLN2, IKBKE, HMGXB4, TIMM50, LILRA4, ANTXRL, CLEC2D, IQCC, PNPLA2, LMTK3, ZNF775, IGFBP2, HEYL, CHPT1, ARHGEF1, SSH3, U2AF1L4, CIMIP4, KIF11, IDE, FBXW2,
HNRNPA3, PRDX1, PWWP3A, RPRD1A, RPL27A, TRIM66, OR52N5, FGFRL1, ZNF74, PAPPA2, CHERP, TXNDC8, LY6S, TIMCC, LGALSL, RNF181, ZNF404, ZNF441, LRRTM4, STT3A, RPS27, FPR2, DUSP11, KRTAP10-10, EIF4A3,
NUP155, ZNF257, SNTG1, CNDP1, KMT2D, NUP133, LIX1, SACK1H, TMEM219, TACC1, TAF9, RAD17, AK6, PLGLB2, ARFGEF3, ALK, RNF2, MANEA, PLPP4, TCEAL7, CDRT15L2, HMG20B, SERPINA2, STYX, UHRF1,
TUBAL3, DMXL1, ISY1-RAB43, FAM90A1, EVA1A, SELENOW, RPS9, SAC3D1, GABRB2, ZNF551, STK26, ASB10, CD36, SLC5A2, FLNB, NRIP3, ATF7IP, CNEP1R1, CEP55, ETV6, RPS24, ANKRD13D, ZNF474, MYO1A, MS4A6E,
NLRC5, MYH2, CDKN2C, DBX1, FUT6, DNAJC5B, OBP2A, THUMPD3, TMEM230, CCNT2, BICRAL, KLRB1, HABP4, KCNV1, TMEM190, NUP93, NGRN, RHBDF1, ABCA1, DOK1, XPC, LSM3, FITM1, MAP10, CCR2,
DERL2, ARMC12, THAP6, M1AP, CD200, COX6B2, DNAJC6, HCK, DRAM2, XKR6, H2BC18, CCPG1, PIERCE2, CDKAL1, ADAMTS13, CCDC88C, ADAMDEC1, CFAP97, NBPF8, HM13, HEXIM1, IL36A, BROX, BCL7B, ANKRD28,
ATP5F1E, AP4E1, FAM50A, OTOL1, MFSD6, LYST, GLI1, LRRC26, PKMYT1, ANKRD45, YBX2, OR2M5, CDPF1, SPSB1, RBM12, FERRY3, YIPF1, NTPCR, PMS1, ADAP2, TEFM, NACC1, SLC17A8, NME1, CLDN5,
SLC25A27, CYP39A1, DPH6, B4GALNT3, OR52N1, FEM1C, CCDC28B, ZNF469, TAF1B, SPATA17, MAG, MRPL12, LAMTOR1, TOMT, WASHC2C, MYL6B, STARD10, STK38, TRUB2, PEBP1, VSIG10, TPTE2, GPNMB, DENR, GRHL3,
MLST8, YIF1B, TSPAN14, SYNE2, SERPINA1, SULT1A3, MAGI1, DDIT3, DLX2, FCHO1, TAF5, SLC22A23, GGTLC3, ZNF625, DEFB128, PIGF, ANKRD18A, PLAAT3, LSG1, VCX2, VCX3A, CCT8, CKAP4, MAGEA1, NEK11,
RMC1, PGAM5, PKNOX1, NEURL3, GOLGA6L6, GOLGA6L1, GOLGA6L24, GOLGA6L26, BCL2L2-PABPN1, TMEM91, AK9, MOAP1, LYSET, RNF126, GPC3, BCHE, VPS26C, ASDURF, OR5P2, BCLAF1, MAPRE3, GIN1, CPSF2, SF3B6, KRTAP10-4,
GRK7, PPFIA4, OCM, FAM25G, MORC4, LDB2, TNS2, LYPD2, UQCC4, CDK7, POLN, HAUS3, RBM6, LRP1B, TAF8, CCND3, TRAPPC1, CNTROB, SFT2D1, SCAF1, DCD, NT5C1B-RDH14, ZNF22, REEP4, REV3L,
CCDC141, ZDHHC1, TSSC4, OR10G2, OXA1L, HOOK2, DNAI7, PPIH, ADRA1B, HMOX2, ATP9A, ATCAY, GTF2B, RFT1, TPBG, DNAJC25, DNAJC25-GNG10, SCYGR3, SLC35F6, CENPA, PLCXD1, ZNF554, CEACAM20, SLC39A3, ENPP4,
TEX2, UTS2, COX7A2, NPIPA6, HSPA4, CHCHD1, LENG8, ITPRID1, PIH1D1, TRIQK, ICA1L, SLC38A1, VSTM2B, P2RY8, STARD3NL, RAX, NCBP2, NCBP2AS2, RASSF7, OR2C3, TTC14, OR5B12, IQCF2, TRIM35, PTK2B,
MAP2K4, SYVN1, SLITRK5, GSN, HDAC6, NIFK, ADGRG3, TIGD6, TMEM132E, HIC2, NAA11, GABARAP, HOMER1, INTS7, DTL, PPP1R1C, EIF4A1, LAMB1, ADGRE2, MAPK12, CFAP206, SIK3, RUBCN, CEP135, DDX11

Gene list: ERF::SREBF2
Link: https://jaspar.elixir.no/matrix/MA1939.2
